# Metabolism of nitric oxide: NOS3 activation and regulation

Organism: Rattus norvegicus
Source: Reactome, Enrichment Map gene sets
Note: members projected from human orthologs

Genes (14):
- Zdhhc21 (zDHHC palmitoyltransferase 21)
- Spr (sepiapterin reductase)
- Calm3 (calmodulin 3)
- Cav1 (caveolin 1)
- Nostrin (nitric oxide synthase trafficking)
- Hsp90aa1 (heat shock protein 90 alpha family class A member 1)
- Ddah1 (dimethylarginine dimethylaminohydrolase 1)
- Cygb (cytoglobin)
- Nos3 (nitric oxide synthase 3)
- Nosip (nitric oxide synthase interacting protein)
- Dnm2 (dynamin 2)
- Cyb5b (cytochrome b5 type B)
- Akt1 (AKT serine/threonine kinase 1)
- Lypla1 (lysophospholipase 1)

Identifier: 10185095
